OLIG1 (oligodendrocyte transcription factor 1)
Homo sapiens, ChEA3 tissue library, pancreas

Content: genes co-expressed with the factor in samples of this tissue

Co-expressed genes (300):
PEMT, MAP1LC3A, SAMD11, RASD1, CD72, LMO1, PCSK1N, AC079150.2, SMIM18, COX7A1, C1QL1, SSR4, RP11-586D5.3, RNASEK, RP11-545G3.2, TZMP1, GCGR, RBP4, RP11-599B13.6, MIF, TMEM61, THA1P, C2CD4B, GADD45G, TMEM238,
TMEM37, WNT4, SCAND1, NDUFA13, RP11-404K5.1, RPL21P122, LRRC24, PIN1, DHRS2, NICOL1, H3P6, DNLZ, ROMO1, CHMP2A, TGFBR3L, ATP6V0B, METRN, UBL5, RP5-967N21.2, CD99, NDUFC1, NLRP1, RP11-318K12.3, CR392000.1, CHST8,
SST, TMEM205, ID1, NDUFA3, KRT10, PHPT1, RAB24, KISS1R, FFAR1, RAB26, STX16-NPEPL1, NDUFA11, CCDC12, OXT, COX6C, MRPL33, TMPRSS6, DIPK1B, LRFN2, CD14, CEBPD, CCDC28A, COPS9, FBXL15, AC007325.4,
ID4, C19orf81, ANKRD65, BBLN, SERF2, SCN1B, RP11-208G20.2, COX17, ARL6IP4, RTL8A, SNCB, COA3, TMA7, TPGS1, KLF2P2, TSTD1, CLDN3, ATP5F1E, MICOS13, GPX4, CUTA, AC018755.16, SELENOW, SOCS1, DPM3,
SMIM29, DNAJC12, FAM222A, ARF5, HEBP2, DBI, RP11-65B7.2, RP11-685B14.3, FAM27B, IFI27L2, YWHAH, COMTD1, GADD45GIP1, MZT2B, PET100, PRDX5, NDUFB7, LIN7B, NDUFAF3, CIB1, SMARCD3, SF3B5, NPM2, FXYD2, RP11-301G23.1,
RP11-738O11.13, TMEM160, AGPAT2, ECRG4, B3GNT8, PPP1R35, INS-IGF2, CRLF1, RTL8B, AVP, TIMP1, ATP5F1D, COX14, GABARAPL2, ZNF580, NDUFS7, DCTN3, DUSP26, CTD-2207L17.1, AC007326.9, UCHL1, KB-1410C5.4, FFAR4, RP11-973N13.5, ISCU,
ASB12, B9D2, OAZ1, TSC22D1, DACH2, RP11-132E11.3, NDUFB2, ATP6V1G1, TLK2P1, NDUFB8, SYNE4, AE000659.41, BP-2168N6.1, SEC61B, SMIM22, ATP5ME, SNRNP27, EDF1, STBD1, HHATL, KRTCAP2, IER3, ATP5IF1, CFAP95, TRIR,
RP13-362E11.3, CXorf58, RP4-775C13.3, NDUFA7, RP11-476I15.6, DDRGK1, ABHD14A, OR10T2, TSR3, TSPY15P, ARSFP1, PRAF2, TOLLIP, SELENOH, DYNLRB1, SURF2, RP11-12P19.2, BPIFA1, COX6A1, RABAC1, ARL4D, SELENOM, TNFRSF12A, TUSC1, SVIP,
MNX1, BEX2, GABARAP, PPP1R1A, COX5B, REEP5, CD63, RP11-10A7.1, OVCA2, STX1A, ACTL6B, DHRS7, GCK, GEMIN8P3, SIL1, COX5BP7, MRPL23, TECR, MIEN1, VN1R65P, RGS9, RP11-719N22.1, AL355480.4, GAGE12B, NDUFB4,
CISD3, AF121897.4, CALY, FKBP2, KIRREL3, CCR10, UQCR10, EDN3, CYSTM1, RBP1, MGST2, KRTAP19-3, MRPL53, TREHP1, TCERG1L, RTBDN, ATP5MC2P3, CDC34, NOL7, PITPNC1, NENF, CRB3, CH507-216K13.1, FAM131C, PRDX2,
CABP7, TAGLN3, SEC11C, AGGF1P7, STUB1, CNP, CFC1, GPS2, SERGEF, APOBEC2, MBL1P, OR5B17, COX6CP4, RP4-597N16.1, AC000095.12, RP11-234P3.2, CHLSN, OR4A41P, JUNB, PKIG, OR4A4P, AOPEP, NDUFA1, ATP5PF, DEFB109D,
NAPA, OR2AT2P, TCEAL3, TMEM179B, HSPB9, BTG3, STMP1, ZFAND2B, RPS19BP1, ODAD3, CCDC124, TMEM163, CXXC5, C18orf32, UQCR11, AC104306.1, WDR25, CST3, DPPA2P1, B9D1, BSPRY, CYP4F44P, ELOCP32, UQCRQ, ARL16
